beta-glucosidase activity
Dictyostelium discoideum, Gene Ontology annotations

Catalysis of the hydrolysis of terminal, non-reducing beta-D-glucose residues with release of beta-D-glucose.

Identifier: GO:0008422
Synonyms: beta-D-glucosidase activity; beta-glucoside glucohydrolase activity
Parent terms: is a glucosidase activity
Aspect: molecular function
Evidence codes: IBA biological aspect of ancestor; IEA electronic annotation; IMP mutant phenotype

Genes annotated directly (3):
- DDB_G0270074 (hypothetical protein): enables, IBA
- DDB_G0292446 (hypothetical protein): enables, IBA
- gluA (beta glucosidase): enables, IMP PMID:57116; IEA; IBA
